Melanoma A-375 BTO:0002806 DEWinfluence 5s
Homo sapiens, Enrichr library ProteomicsDB 2020

Set type: proteins with high abundance in a cell line or tissue by mass spectrometry
Resource: https://www.proteomicsdb.org/

Genes (143):
- RPS19 (ribosomal protein S19)
- CA5B (carbonic anhydrase 5B)
- YIPF2 (Yip1 domain family member 2)
- CSPP1 (centrosome and spindle pole associated protein 1)
- LARP6 (La ribonucleoprotein 6, translational regulator)
- FCER1G (Fc epsilon receptor Ig)
- BTF3L4 (basic transcription factor 3 like 4)
- SYNM (synemin)
- RGL2 (ral guanine nucleotide dissociation stimulator like 2)
- GPNMB (glycoprotein nmb)
- DAP (death associated protein)
- PLOD3 (procollagen-lysine,2-oxoglutarate 5-dioxygenase 3)
- LYPLA2 (lysophospholipase 2)
- KHDRBS1 (KH RNA binding domain containing, signal transduction associated 1)
- H1-4 (H1.4 linker histone, cluster member)
- S100A6 (S100 calcium binding protein A6)
- STOML2 (stomatin like 2)
- SDF2 (stromal cell derived factor 2)
- HPCAL1 (hippocalcin like 1)
- THEM4 (thioesterase superfamily member 4)
- EVI5 (ecotropic viral integration site 5)
- CAPS (calcyphosine)
- HDGF (heparin binding growth factor)
- QDPR (quinoid dihydropteridine reductase)
- LYST (lysosomal trafficking regulator)
- HSBP1 (heat shock factor binding protein 1)
- TPCN1 (two pore segment channel 1)
- RBMX (RNA binding motif protein X-linked)
- CHCHD4 (coiled-coil-helix-coiled-coil-helix domain containing 4)
- C1QBP (complement C1q binding protein)
- AHDC1 (AT-hook DNA binding motif containing 1)
- UQCRFS1 (ubiquinol-cytochrome c reductase, Rieske iron-sulfur polypeptide 1)
- BCOR (BCL6 corepressor)
- GNAS (GNAS complex locus)
- HNRNPM (heterogeneous nuclear ribonucleoprotein M)
- GSN (gelsolin)
- SOX10 (SRY-box transcription factor 10)
- TUBB3 (tubulin beta 3 class III)
- S100A1 (S100 calcium binding protein A1)
- IL13RA2 (interleukin 13 receptor subunit alpha 2)
- TCF7L2 (transcription factor 7 like 2)
- SLC26A2 (solute carrier family 26 member 2)
- PHF21A (PHD finger protein 21A)
- LMNA (lamin A/C)
- UBQLN1 (ubiquilin 1)
- VAT1L (vesicle amine transport 1 like)
- TOMM6 (translocase of outer mitochondrial membrane 6)
- SERBP1 (SERPINE1 mRNA binding protein 1)
- ERO1B (endoplasmic reticulum oxidoreductase 1 beta)
- RPLP1 (ribosomal protein lateral stalk subunit P1)
- SIK2 (salt inducible kinase 2)
- R3HDM4 (R3H domain containing 4)
- GTF2IRD1 (GTF2I repeat domain containing 1)
- ARHGAP39 (Rho GTPase activating protein 39)
- RCN1 (reticulocalbin 1)
- MAGOH (mago homolog, exon junction complex subunit)
- MANSC4 (MANSC domain containing 4)
- TBX3 (T-box transcription factor 3)
- TOMM7 (translocase of outer mitochondrial membrane 7)
- DHPS (deoxyhypusine synthase)
- NES (nestin)
- PYGB (glycogen phosphorylase B)
- SOD3 (superoxide dismutase 3)
- S100A13 (S100 calcium binding protein A13)
- BANF1 (barrier to autointegration nuclear assembly factor 1)
- S100B (S100 calcium binding protein B)
- CBFA2T2 (CBFA2/RUNX1 partner transcriptional co-repressor 2)
- ELOVL1 (ELOVL fatty acid elongase 1)
- TNRC6C (trinucleotide repeat containing adaptor 6C)
- MYL6B (myosin light chain 6B)
- LMTK2 (lemur tail kinase 2)
- MATR3 (matrin 3)
- COL4A2 (collagen type IV alpha 2 chain)
- BSCL2 (BSCL2 lipid droplet biogenesis associated, seipin)
- ADAT1 (adenosine deaminase tRNA specific 1)
- RPL12 (ribosomal protein L12)
- MTAP (methylthioadenosine phosphorylase)
- PHF12 (PHD finger protein 12)
- INPP5F (inositol polyphosphate-5-phosphatase F)
- FBXO11 (F-box protein 11)
- SLC35F3 (solute carrier family 35 member F3)
- ITGB8 (integrin subunit beta 8)
- FAAP100 (FA core complex associated protein 100)
- TTC21B (tetratricopeptide repeat domain 21B)
- ALDH1A3 (aldehyde dehydrogenase 1 family member A3)
- CDK2AP1 (cyclin dependent kinase 2 associated protein 1)
- POLI (DNA polymerase iota)
- LOXL4 (lysyl oxidase like 4)
- CDC37 (cell division cycle 37, HSP90 cochaperone)
- TOMM22 (translocase of outer mitochondrial membrane 22)
- CABP7 (calcium binding protein 7)
- H2AC21 (H2A clustered histone 21)
- MANSC1 (MANSC domain containing 1)
- CASZ1 (castor zinc finger 1)
- PARK7 (Parkinsonism associated deglycase)
- PAFAH1B2 (platelet activating factor acetylhydrolase 1b catalytic subunit 2)
- NUCKS1 (nuclear casein kinase and cyclin dependent kinase substrate 1)
- SPRY4 (sprouty RTK signaling antagonist 4)
- AMACR (alpha-methylacyl-CoA racemase)
- SH3BGRL3 (SH3 domain binding glutamate rich protein like 3)
- EIF4EBP1 (eukaryotic translation initiation factor 4E binding protein 1)
- NHSL1 (NHS like 1)
- RPS15 (ribosomal protein S15)
- MT2A (metallothionein 2A)
- PLXNA2 (plexin A2)
- SNX14 (sorting nexin 14)
- USP40 (ubiquitin specific peptidase 40)
- SEC61G (SEC61 translocon subunit gamma)
- GSK3B (glycogen synthase kinase 3 beta)
- AKT3 (AKT serine/threonine kinase 3)
- SREBF2 (sterol regulatory element binding transcription factor 2)
- TRERF1 (transcriptional regulating factor 1)
- RPLP2 (ribosomal protein lateral stalk subunit P2)
- MAGEA4 (MAGE family member A4)
- BARD1 (BRCA1 associated RING domain 1)
- H1-3 (H1.3 linker histone, cluster member)
- SH3PXD2A (SH3 and PX domains 2A)
- CMTM7 (CKLF like MARVEL transmembrane domain containing 7)
- LATS1 (large tumor suppressor kinase 1)
- REST (RE1 silencing transcription factor)
- NDEL1 (nudE neurodevelopment protein 1 like 1)
- NPM1 (nucleophosmin 1)
- STARD13 (StAR related lipid transfer domain containing 13)
- MPI (mannose phosphate isomerase)
- ARG1 (arginase 1)
- BLTP3A (bridge-like lipid transfer protein family member 3A)
- PRR14L (proline rich 14 like)
- ACY1 (aminoacylase 1)
- MPV17 (mitochondrial inner membrane protein MPV17)
- PRKCSH (PRKCSH beta subunit of glucosidase II)
- SENP6 (SUMO specific peptidase 6)
- MOCOS (molybdenum cofactor sulfurase)
- H2BC26 (H2B clustered histone 26)
- FKBP10 (FKBP prolyl isomerase 10)
- EPC1 (enhancer of polycomb 1)
- PXN (paxillin)
- ACTG1 (actin gamma 1)
- TNRC18 (trinucleotide repeat containing 18)
- SHROOM3 (shroom family member 3)
- STRA6 (signaling receptor and transporter of retinol STRA6)
- KDM6A (lysine demethylase 6A)
- SPATS2L (spermatogenesis associated serine rich 2 like)
- ZBTB2 (zinc finger and BTB domain containing 2)
